# Autosomal Recessive Chronic Granulomatous Disease

Organism: Homo sapiens
Source: DisGeNET, all sources
Class: Disease or Syndrome

Score 0.3 or more (3):
- CYBA (cytochrome b-245 alpha chain)
- CYBB (cytochrome b-245 beta chain)
- G6PD (glucose-6-phosphate dehydrogenase)

Score below 0.1, mostly text-mined (4):
NCF1, DECR1, NCF2, MT-CYB

UMLS: C3661525
